Phenotype: abolished homocitrate synthase activity
Species: Schizosaccharomyces pombe
Database: PomBase single-locus phenotype annotations
Description: A molecular function phenotype in which homocitrate synthase activity is absent.
Identifier: FYPO:0005762
Synonyms: homocitrate synthase activity abolished
Parent terms: is a abolished catalytic activity; is a abnormal homocitrate synthase activity

Genes whose perturbation gives this phenotype (1):
- lys4 (homocitrate synthase): lys4-R163Q (amino_acid_mutation, Not assayed or wild type, Enzyme assay data) PMID:19776021; lys4-T197V (amino_acid_mutation, Not assayed or wild type, Enzyme assay data) PMID:19776021; lys4-R163A (amino_acid_mutation, Not assayed or wild type, Enzyme assay data) PMID:19776021; 3 more
